Organism: Homo sapiens
Source: DSigDB
Evidence: Therapeutic Target Database

Inhibitor (4):
- ADRA2C (adrenoceptor alpha 2C)
- MAOB (monoamine oxidase B)
- ADRA2A (adrenoceptor alpha 2A)
- ADRA2B (adrenoceptor alpha 2B)

Compound: 2-(2-Benzofuranyl)-2-imidazoline
